GO term: nephrogenic mesenchyme morphogenesis
Species: Canis lupus familiaris
Database: Gene Ontology annotations
Description: The process in which the anatomical structures of a nephrogenic mesenchymal tissue are generated and organized. Nephrogenic mesenchyme is the tissue made up of loosely connected mesenchymal cells in the nephron.
Identifier: GO:0072134
Parent terms: is a kidney mesenchyme morphogenesis; part of nephrogenic mesenchyme development
Aspect: biological process
Evidence codes: IEA electronic annotation

Genes annotated directly (2):
- SMAD4 (SMAD family member 4): involved in, IEA
- BMP7 (bone morphogenetic protein 7): involved in, IEA
